TG(20:1(11Z)/20:3(5Z,8Z,11Z)/20:3(5Z,8Z,11Z))
Homo sapiens, Harmonizome dataset HMDB Metabolites of Enzymes

Link: http://www.hmdb.ca/metabolites/HMDB50529
Set type: metabolite
Association: protein-metabolite associations by manual literature curation
Measurement: association by literature curation

Genes (34):
APOA5 CPT1A CD36 APOA4 CETP LIPF APOA1 P4HB LIPC PLB1 MTTP PNPLA4 DGAT1 PNPLA3 APOE CEL PNLIPRP2 CES1 SLC27A1 APOC3 MOGAT2 LIPE PNLIP MOGAT1 LPL
DGAT2 CPT2 CPT1B APOB PNLIPRP1 LIPG LIPA MGLL MOGAT3
